# omeprazole pharmacokinetics pathway

Organism: Homo sapiens
Source: Rat Genome Database Pathway Ontology annotations
Evidence codes: EXP inferred from experiment

The pathway of processing - absorption, distribution, metabolism or elimination of omeprazole, a representative compound of a class of proton pump inhibitors. Genetic variations can result in changes in the availability of the drug.

Genes annotated directly (2):
- ATP4A (ATPase H+/K+ transporting subunit alpha): EXP from SMPDB
- ATP4B (ATPase H+/K+ transporting subunit beta): EXP from SMPDB

Identifier: PW:0000768
Parent terms: is a omeprazole drug pathway
